microRNA set: DEFB104B
Species: Homo sapiens
Database: miEAA, miRTarBase mature

microRNAs (1):
hsa-miR-335-5p
